GO term: broad specificity neutral L-amino acid:basic L-amino acid antiporter activity
Species: Homo sapiens
Database: Gene Ontology annotations
Description: Enables the transfer of a solute or solutes from one side of a membrane to the other according to the reaction: basic L-amino acid(in) + neutral L-amino acid(out) = basic L-amino acid(in) + neutral L-amino acid(out).
Identifier: GO:0180009
Synonyms: neutral L-amino acid:cationic L-amino acid antiporter activity; neutral L-amino acid:dibasic L-amino acid antiporter activity; neutral L-amino acid:positively-charged polar L-amino acid antiporter activity
Parent terms: is a basic amino acid transmembrane transporter activity; is a neutral L-amino acid transmembrane transporter activity; is a antiporter activity
Aspect: molecular function
Evidence codes: EXP inferred from experiment; IDA direct assay

Genes annotated directly (1):
- SLC7A9 (solute carrier family 7 member 9): enables, EXP PMID:16825196; IDA PMID:8663357
